Organism: Homo sapiens
Source: Harmonizome dataset GO Molecular Function Annotations 2015
Set type: molecular function

Genes (131):
A4GALT, A4GNT, ABO, ALG13, ALG5, B3GALNT1, B3GALNT2, B3GALT1, B3GALT2, B3GALT4, B3GALT5, B3GALT6, B3GAT1, B3GAT2, B3GAT3, B3GNT1, B3GNT2, B3GNT3, B3GNT4, B3GNT5, B3GNT6, B3GNT8, B4GALNT1, B4GALNT2, B4GALNT3,
B4GALNT4, B4GALT1, B4GALT2, B4GALT3, B4GALT4, B4GALT7, C1GALT1C1, CCDC126, CHPF, CHPF2, CHSY1, CHSY3, COLGALT1, COLGALT2, CSGALNACT1, CSGALNACT2, EOGT, EXT1, EXT2, EXTL1, EXTL2, EXTL3, GALNT1, GALNT10, GALNT11,
GALNT12, GALNT13, GALNT14, GALNT15, GALNT16, GALNT17, GALNT18, GALNT2, GALNT3, GALNT5, GALNT6, GALNT7, GALNT8, GALNT9, GALNTL6, GBGT1, GCNT1, GCNT2, GCNT3, GCNT4, GCNT7, GXYLT1, GXYLT2, GYG1, GYG2,
GYS1, GYS2, HAS1, HAS2, HAS3, HYAL1, LALBA, LARGE1, LARGE2, LFNG, MFNG, MGAT1, MGAT2, MGAT3, MGAT4A, MGAT4B, MGAT4C, MGAT5, MGAT5B, OGT, PIGA, PIGC, PIGH, PIGP, PIGQ,
PLOD3, POGLUT1, POMGNT1, POMGNT2, RFNG, UGCG, UGGT1, UGGT2, UGT1A1, UGT1A10, UGT1A3, UGT1A4, UGT1A5, UGT1A6, UGT1A7, UGT1A8, UGT1A9, UGT2A3, UGT2B10, UGT2B11, UGT2B15, UGT2B17, UGT2B28, UGT2B4, UGT2B7,
UGT3A1, UGT3A2, UGT8, WDFY3, XYLT1, XYLT2

Gene list: udp-glycosyltransferase activity
Catalysis of the transfer of a glycosyl group from a UDP-sugar to a small hydrophobic molecule. (Gene Ontology, GO_0008194)
Link: http://amigo.geneontology.org/amigo/term/GO:0008194
